Organism: Mus musculus
Source: CellMarker 2.0
Tissue: Intestine
Condition: normal

Marker genes (1):
- Adgrg2 (adhesion G protein-coupled receptor G2): reported as Gpr64; experiment (PMID 33831593)

Cell type: Mature intestinal tuft cell, Intestine
Papers: Adhesion receptor ADGRG2/GPR64 is in the GI-tract selectively expressed in mature intestinal tuft cells. Molecular metabolism 2021 (PMID 33831593)
